abnormal eyelid fusion
Mus musculus, Mouse Genome Informatics, Mammalian Phenotype annotations of single-gene genotypes

anomaly in the process by which the upper and lower eyelids are joined during development

Identifier: MP:0009263
Synonyms: abnormal blephara fusion; abnormal blepharon fusion; abnormal eye lid fusion; abnormal palpebra fusion; abnormal palpenrae fusion
Parent terms: is a abnormal eyelid development
Child terms with annotated genes: failure of eyelid fusion (21); delayed eyelid fusion (4)

Genes whose perturbation gives this phenotype (8):
- Axin2 (axin 2): Axin2<tm1b(KOMP)Wtsi>/Axin2<tm1b(KOMP)Wtsi>
- Bcl11b (B cell leukemia/lymphoma 11B): Bcl11b<tm1.1(KOMP)Vlcg>/Bcl11b<tm1.1(KOMP)Vlcg>
- lg (lid gap): lg/lg PMID:4865553
- Map3k1 (mitogen-activated protein kinase kinase kinase 1): Map3k1<tm1Yxia>/Map3k1<tm1Yxia> PMID:12941696
- Osr2 (odd-skipped related 2): Osr2<tm3(Osr1)Jian>/Osr2<tm3(Osr1)Jian> PMID:19389375
- Sfn (stratifin): Sfn<Er>/Sfn<Er> PMID:6374282
- Tmem209 (transmembrane protein 209): Tmem209<em1(IMPC)Tcp>/Tmem209<em1(IMPC)Tcp>
- Ubn2 (ubinuclein 2): Ubn2<em1(IMPC)Tcp>/Ubn2<em1(IMPC)Tcp>

Further genes annotated to more specific terms (23):
Nectin1, Apaf1, Nfib, Igf2, Limk2, Alx3, Axd, Pax6, Ppp1r13l, Luzp1, Alx4, Sec24b, Jun, Dsc1, Tcf7l1, Lrp6, Egfr, Vangl2, Tgfa, Adam17, Tbx10, Myo10, Porcn
